Organism: Rattus norvegicus
Source: Rat Genome Database disease ontology annotations
Evidence codes: IDA direct assay; IEP expression pattern; IMP mutant phenotype; ISO sequence orthology

Genes annotated directly (46):
- Ngf (nerve growth factor): IEP PMID:22871918
- Oprm1 (opioid receptor, mu 1): ISO from CTD PMID:3720824
- Mapk3 (mitogen activated protein kinase 3): IDA PMID:19052216; IDA PMID:29024786 | treatment, ISO PMID:18772347; ISO PMID:27461790; ISO PMID:33609567
- Cnr1 (cannabinoid receptor 1): treatment, ISO PMID:27461790
- Grin2a (glutamate ionotropic receptor NMDA type subunit 2A): ISO from CTD PMID:12878694
- Mapk1 (mitogen activated protein kinase 1): IDA PMID:19052216; IDA PMID:29024786 | treatment, ISO PMID:18772347; ISO PMID:27461790; ISO PMID:33609567
- Fosb (FosB proto-oncogene, AP-1 transcription factor subunit): IEP PMID:19324071; IEP PMID:33592274 | ameliorates, IEP PMID:23185589 | treatment, IDA PMID:31442272; ISO PMID:17331503; ISO PMID:30632088
- Npsr1 (neuropeptide S receptor 1): IEP PMID:23684726
- Ncam1 (neural cell adhesion molecule 1): IEP PMID:15673448
- Ago2 (argonaute RISC catalytic component 2): IEP PMID:23927484
- Adra2a (adrenoceptor alpha 2A): IEP PMID:9105684
- Dlg4 (discs large MAGUK scaffold protein 4): treatment, IEP PMID:20938337
- Grm5 (glutamate metabotropic receptor 5): ameliorates, ISO PMID:22129842
- Pnoc (prepronociceptin): IEP PMID:10224316; IEP PMID:11498977; IMP PMID:10980274
- Arc (activity-regulated cytoskeleton-associated protein): ameliorates, IMP PMID:21549764; IMP PMID:25746394
- Grin1 (glutamate ionotropic receptor NMDA type subunit 1): treatment, IEP PMID:20938337; ISO PMID:30632088
- Mmp9 (matrix metallopeptidase 9): ISO from CTD PMID:20519536
- Bax (BCL2 associated X, apoptosis regulator): treatment, IDA PMID:24906198
- Rgs6 (regulator of G-protein signaling 6): treatment, ISO PMID:15199376
- Mc4r (melanocortin 4 receptor): IEP PMID:8794897
- Nps (neuropeptide S): IDA PMID:23684726
- Bcl2 (BCL2, apoptosis regulator): treatment, IEP PMID:24906198
- Bdnf (brain-derived neurotrophic factor): IEP PMID:28940732; IEP PMID:32428531; IEP PMID:32860885 | treatment, IEP PMID:21872672; ISO PMID:27461790; ISO PMID:32323150
- Oprl1 (opioid related nociceptin receptor 1): ISO from CTD PMID:11027224
- Htr2a (5-hydroxytryptamine receptor 2A): ISO PMID:28082900
- Ntrk2 (neurotrophic receptor tyrosine kinase 2): IEP PMID:28940732; IMP PMID:32860885 | treatment, ISO PMID:32323150
- Cartpt (CART prepropeptide): IEP PMID:26955782
- Fos (Fos proto-oncogene, AP-1 transcription factor subunit): IEP PMID:12225868 | treatment, IDA PMID:27053349; IMP PMID:10998122
- Comt (catechol-O-methyltransferase): susceptibility, ISO PMID:30211780
- Gria2 (glutamate ionotropic receptor AMPA type subunit 2): IMP PMID:37190555
- Rgs7 (regulator of G-protein signaling 7): treatment, ISO PMID:15199376
- Pdyn (prodynorphin): treatment, IEP PMID:15976090
- Dbi (diazepam binding inhibitor, acyl-CoA binding protein): IEP PMID:15950760
- Htr1b (5-hydroxytryptamine receptor 1B): treatment, ISO PMID:35447543
- Rgs11 (regulator of G-protein signaling 11): treatment, ISO PMID:15199376
- Drd2 (dopamine receptor D2): IEP PMID:18276072
- Nos1 (nitric oxide synthase 1): ISO from CTD PMID:17989510
- Fadd (Fas associated via death domain): severity, IDA PMID:21088039
- Creb1 (cAMP responsive element binding protein 1): IDA PMID:19052216; IDA PMID:29024786; IEP PMID:19108758; 4 more | treatment, IDA PMID:27053349; ISO PMID:18772347; ISO PMID:26313266; 3 more
- Gria1 (glutamate ionotropic receptor AMPA type subunit 1): IEP PMID:15287884; IEP PMID:24201449; IEP PMID:25746394; 4 more | exacerbates, IMP PMID:31863796 | treatment, IEP PMID:16775132; IEP PMID:32717192; IEP PMID:34390773
- Nr3c1 (nuclear receptor subfamily 3, group C, member 1): treatment, IDA PMID:27618384
- Pomc (proopiomelanocortin): IEP PMID:6268419; IEP PMID:8883945
- Grin2b (glutamate ionotropic receptor NMDA type subunit 2B): treatment, IEP PMID:20938337
- Nr3c2 (nuclear receptor subfamily 3, group C, member 2): treatment, IMP PMID:22304485
- Gad1 (glutamate decarboxylase 1): IEP PMID:15673448
- Rack1 (receptor for activated C kinase 1): ISO PMID:19341783

Disease: morphine dependence
An opiate dependence that involves the continued use of morphine despite despite problems related to use of the substance.
Identifier: DOID:2560
Synonyms: morphine abuse; morphine addiction
Parent terms: is a opiate dependence
